Organism: Homo sapiens
Source: Human Phenotype Ontology gene annotations

Genes with this phenotype in their diseases (19):
- ABCD1 (ATP binding cassette subfamily D member 1): Adrenomyeloneuropathy (ORPHA:139399, frequent)
- ELN (elastin): Williams syndrome (ORPHA:904, occasional)
- BUD23 (BUD23 rRNA methyltransferase and ribosome maturation factor): Williams syndrome (ORPHA:904, occasional)
- DNAJC30 (DnaJ heat shock protein family (Hsp40) member C30): Williams syndrome (ORPHA:904, occasional)
- GTF2I (general transcription factor IIi): Williams syndrome (ORPHA:904, occasional)
- BAZ1B (bromodomain adjacent to zinc finger domain 1B): Williams syndrome (ORPHA:904, occasional)
- GTF2IRD1 (GTF2I repeat domain containing 1): Williams syndrome (ORPHA:904, occasional)
- CLIP2 (CAP-Gly domain containing linker protein 2): Williams syndrome (ORPHA:904, occasional)
- TMEM270 (transmembrane protein 270): Williams syndrome (ORPHA:904, occasional)
- VPS37D (VPS37D subunit of ESCRT-I): Williams syndrome (ORPHA:904, occasional)
- RFC2 (replication factor C subunit 2): Williams syndrome (ORPHA:904, occasional)
- LIMK1 (LIM domain kinase 1): Williams syndrome (ORPHA:904, occasional)
- METTL27 (methyltransferase like 27): Williams syndrome (ORPHA:904, occasional)
- STX1A (syntaxin 1A): Williams syndrome (ORPHA:904, occasional)
- TBL2 (transducin beta like 2): Williams syndrome (ORPHA:904, occasional)
- FKBP6 (FKBP prolyl isomerase family member 6 (inactive)): Williams syndrome (ORPHA:904, occasional)
- GTF2IRD2 (GTF2I repeat domain containing 2): Williams syndrome (ORPHA:904, occasional)
- NCF1 (neutrophil cytosolic factor 1): Williams syndrome (ORPHA:904, occasional)
- EIF4H (eukaryotic translation initiation factor 4H): Williams syndrome (ORPHA:904, occasional)

Further genes annotated to more specific terms (23):
ATL1, CHCHD10, CPT1C, DCTN1, FUS, KPNA3, MT-ATP6, NEFH, NIPA1, PLP1, PRPH, RTN2, SLC33A1, SOD1, SPAST, SPG11, SPG7, SQSTM1, TARDBP, TBK1, UBAP1, VCP, WASHC5

Phenotype: Atrophy/Degeneration involving the corticospinal tracts
Identifier: HP:0007372
Parent terms: is a Abnormal corticospinal tract morphology; is a Atrophy/Degeneration affecting the central nervous system
Child terms with annotated genes: Degeneration of the lateral corticospinal tracts (22); Corticospinal tract atrophy (1)
